skeletal muscle cell proliferation
Homo sapiens, Gene Ontology annotations

The multiplication or reproduction of skeletal muscle cells, resulting in the expansion of a cell population.

Identifier: GO:0014856
Parent terms: is a striated muscle cell proliferation
Child terms with annotated genes: skeletal muscle satellite cell proliferation (1)
Aspect: biological process
Evidence codes: IEA electronic annotation

Genes annotated directly (2):
- MYB (MYB proto-oncogene, transcription factor): involved in, IEA
- FOS (Fos proto-oncogene, AP-1 transcription factor subunit): involved in, IEA

Further genes annotated to more specific terms (1):
MEGF10
